Set: DAO
Organism: Homo sapiens
Source: Enrichr library Pfam Domains 2019
Set type: genes whose proteins contain a domain or belong to a family
Resource: https://pfam.xfam.org/

Genes (9):
L2HGDH SARDH DDO DAO PDPR DMGDH GPD2 PIPOX FOXRED1
